Organism: Xenopus tropicalis
Source: Gene Ontology annotations
Aspect: molecular function
Evidence codes: IBA biological aspect of ancestor; IEA electronic annotation

Genes annotated directly (2):
- dck: enables, IEA; IBA
- tk2: enables, IEA

GO term: deoxycytidine kinase activity
Catalysis of the reaction: NTP + deoxycytidine = NDP + CMP.
Identifier: GO:0004137
Parent terms: is a deoxynucleoside kinase activity
